GO Biological Process Annotations 2015
Organism: Homo sapiens
Source: Harmonizome

interleukin-10 secretion: F2RL1
  The regulated release of interleukin-10 from a cell. (Gene Ontology, GO_0072608)
idp catabolic process: NUDT16, NUDT9
  The chemical reactions and pathways resulting in the breakdown of IDP, inosine 5'-diphosphate. (Gene Ontology, GO_0046709)
mitotic spindle stabilization: CCNB1, SBDS
  The cell cycle process in which spindle integrity is maintained during M phase of mitosis. (Gene Ontology, GO_0043148)
selenocysteinyl-trna(sec) biosynthetic process: PSTK, SARS1, SARS2, SEPSECS
  The chemical reactions and pathways resulting in the formation of selenocysteinyl-tRNA(Sec). This process occurs through the following steps: a unique serine-tRNA with a UGA recognizing anticodon is first aminoacylated with serine; this is then phosphorylated by phosphoseryl-tRNA[Ser]Sec kinase; lastly, selenium is swapped for the phosphate on the serine. (Gene Ontology, GO_0097056)
specification of loop of henle identity: HES5, IRX1, IRX2, IRX3
  The process in which the loop of Henle of the kidney nephron acquires its identity. (Gene Ontology, GO_0072086)
regulation of immunological synapse formation: CCR7, LGALS3
  Any process that modulates the frequency, rate or extent of immunological synapse formation. (Gene Ontology, GO_2000520)
cellular response to amino acid starvation: DAP, UCP2
  Any process that results in a change in state or activity of a cell (in terms of movement, secretion, enzyme production, gene expression, etc.) as a result of deprivation of amino acids. (Gene Ontology, GO_0034198)
regulation of thyroid hormone generation: DUOXA1, DUOXA2, GATA3, HPN, PAX8
  Any process that modulates the frequency, rate or extent of thyroid hormone generation. (Gene Ontology, GO_2000609)
multinuclear osteoclast differentiation: OCSTAMP
  The process in which a relatively unspecialized monocyte acquires the specialized features of a multinuclear osteoclast. An osteoclast is a specialized phagocytic cell associated with the absorption and removal of the mineralized matrix of bone tissue. (Gene Ontology, GO_0072674)
autophagy in response to er overload: ATG10
  The process in which cells digest parts of their own cytoplasm in response to the accumulation of misfolded proteins in the endoplasmic reticulum. (Gene Ontology, GO_0034263)
purine nucleoside diphosphate biosynthetic process: AK1, AK2, AK3, AK5, GUK1
  The chemical reactions and pathways resulting in the formation of purine nucleoside diphosphate, a compound consisting of a purine base linked to a ribose or deoxyribose sugar esterified with diphosphate on the sugar. (Gene Ontology, GO_0009136)
mesenchyme migration: FOXF1
  The process in which the population of cells that make up a mesenchyme undergo directed movement. (Gene Ontology, GO_0090131)
hypothalamic tangential migration using cell-axon interactions: NRP1, SEMA3A
  The movement of a hypothalamic neuronal precursor tangentially through the forebrain using an interaction of the migrating cells with axons of other neurons. (Gene Ontology, GO_0021856)
5-methylcytosine catabolic process: TET2
  The chemical reactions and pathways resulting in the breakdown of 5-methylcytosine, a methylated base of DNA. (Gene Ontology, GO_0006211)
malonyl-coa catabolic process: MLYCD
  The chemical reactions and pathways resulting in the breakdown of malonyl-CoA, the S-malonyl derivative of coenzyme A. (Gene Ontology, GO_2001294)
isoleucyl-trna aminoacylation: IARS1, IARS2, YARS1
  The process of coupling isoleucine to isoleucyl-tRNA, catalyzed by isoleucyl-tRNA synthetase. In tRNA aminoacylation, the amino acid is first activated by linkage to AMP and then transferred to either the 2'- or the 3'-hydroxyl group of the 3'-adenosine residue of the tRNA. (Gene Ontology, GO_0006428)
uridine transport: SLC29A1
  The directed movement of uridine, uracil riboside, into, out of or within a cell, or between cells, by means of some agent such as a transporter or pore. (Gene Ontology, GO_0015862)
terpenoid catabolic process: AKR1B10, AKR1C3, CYP26A1, CYP26B1, CYP26C1
  The chemical reactions and pathways resulting in the breakdown of terpenoids, any member of a class of compounds characterized by an isoprenoid chemical structure. (Gene Ontology, GO_0016115)
negative regulation of macromitophagy: TIGAR, TP53
  Any process that stops, prevents or reduces the frequency, rate or extent of macromitophagy. (Gene Ontology, GO_1901525)
hypotonic salinity response: SLC12A6
  Any process that results in a change in state or activity of a cell or an organism (in terms of movement, secretion, enzyme production, gene expression, etc.) as a result of detection of, or exposure to, a decrease in the concentration of salt (particularly but not exclusively sodium and chloride ions) in the environment. (Gene Ontology, GO_0042539)
intussusceptive angiogenesis: CCN1
  The formation of new blood vessels as a result of the insertion and extension of lumenal tissue pillars. (Gene Ontology, GO_0002041)
fas signaling pathway: CASP8AP2
  A series of molecular signals initiated by the binding of a ligand to the receptor Fas on the surface of the cell, and ending with regulation of a downstream cellular process, e.g. transcription. Fas is a death domain-containing member of the tumor necrosis factor receptor (TNFR) superfamily. (Gene Ontology, GO_0036337)
viral capsid secondary envelopment: IST1
  The process in which a capsid acquires another membrane envelope, subsequent to acquiring an initial membrane envelope. (Gene Ontology, GO_0046745)
seryl-trna aminoacylation: SARS1, SARS2
  The process of coupling serine to seryl-tRNA, catalyzed by seryl-tRNA synthetase. In tRNA aminoacylation, the amino acid is first activated by linkage to AMP and then transferred to either the 2'- or the 3'-hydroxyl group of the 3'-adenosine residue of the tRNA. (Gene Ontology, GO_0006434)
galactosylceramide biosynthetic process: GAL3ST1, UGT8
  The chemical reactions and pathways resulting in the formation of galactosylceramides, any compound formed by the replacement of the glycosidic hydroxyl group of a cyclic form of galactose by a ceramide group. (Gene Ontology, GO_0006682)
photoreceptor cell morphogenesis: CABP4, GRK1
  The process in which the structures of a photoreceptor cell are generated and organized. This process occurs while the initially relatively unspecialized cell is acquiring the specialized features of a photoreceptor cell, a sensory cell that reacts to the presence of light. An example of this is found in Drosophila melanogaster. (Gene Ontology, GO_0008594)
pulmonary artery endothelial tube morphogenesis: BMP4
  The process in which the anatomical structures of a tube are generated and organized from the pulmonary artery endothelium. An pulmonary artery endothelium is an epithelium that lines the pulmonary artery. (Gene Ontology, GO_0061155)
l-arginine import: SLC11A1, SLC7A2
  The directed movement of L-arginine, the L-enantiomer of 2-amino-5-guanidinopentanoic acid, into a cell or organelle. (Gene Ontology, GO_0043091)
positive regulation of protein monoubiquitination: BIRC2
  Any process that activates or increases the frequency, rate or extent of protein monoubiquitination. (Gene Ontology, GO_1902527)
glucose mediated signaling pathway: MLXIPL
  The process in which a change in the level of mono- and disaccharide glucose trigger the expression of genes controlling metabolic and developmental processes. (Gene Ontology, GO_0010255)
